Transcription factor: Stat3 (signal transducer and activator of transcription 3)
Species: Mus musculus
Database: TFLink, small-scale evidence

Targets (98):
- Vip (vasoactive intestinal polypeptide): inferred by curator [TRRUST]; PMID 18055217, 29087512
- Slc9a3 (solute carrier family 9 (sodium/hydrogen exchanger), member 3): chromatin immunoprecipitation assay, inferred by curator [GTRD, TRRUST]; PMID 17276988, 29087512, 27924024
- Reg3g (regenerating islet-derived 3 gamma): chromatin immunoprecipitation assay, inferred by curator [GTRD, TRRUST]; PMID 23401489, 29087512, 27924024
- Nr0b1 (nuclear receptor subfamily 0, group B, member 1): chromatin immunoprecipitation assay, inferred by curator [GTRD, TRRUST]; PMID 29087512, 27924024, 18471437
- Eed (embryonic ectoderm development): chromatin immunoprecipitation assay, inferred by curator [GTRD, TRRUST]; PMID 27924024, 29087512, 18201968
- Pnp (purine-nucleoside phosphorylase): inferred by curator [TRRUST]; PMID 29087512, 16293640
- Prdm1 (PR domain containing 1, with ZNF domain): chromatin immunoprecipitation assay, inferred by curator [GTRD, TRRUST]; PMID 20064451, 29087512, 27924024
- Nt5e (5' nucleotidase, ecto): chromatin immunoprecipitation assay, inferred by curator [GTRD, TRRUST]; PMID 29087512, 27924024, 22406269
- Trh (thyrotropin releasing hormone): chromatin immunoprecipitation assay, inferred by curator [GTRD, TRED, TRRUST]; PMID 17202159, 29087512, 27924024, 14764630
- Ccnd2 (cyclin D2): chromatin immunoprecipitation assay, inferred by curator [GTRD, TRRUST]; PMID 29087512, 27924024, 12147685
- Il10 (interleukin 10): chromatin immunoprecipitation assay, inferred by curator [GTRD, TRRUST]; PMID 15972681, 29087512, 27924024, 18848473
- Mmp2 (matrix metallopeptidase 2): chromatin immunoprecipitation assay, inferred by curator [GTRD, TRRUST]; PMID 29087512, 27924024, 15116091
- Ly6a (lymphocyte antigen 6 family member A): inferred by curator [TRRUST]; PMID 24038534, 29087512
- Hsp90ab1 (heat shock protein 90 alpha (cytosolic), class B member 1): chromatin immunoprecipitation assay, inferred by curator [GTRD, TRED]; PMID 27924024, 17202159
- Cdkn2d (cyclin dependent kinase inhibitor 2D): chromatin immunoprecipitation assay, inferred by curator [GTRD, TRRUST]; PMID 10779764, 29087512, 27924024
- Vegfb (vascular endothelial growth factor B): chromatin immunoprecipitation assay, inferred by curator [GTRD, TRED]; PMID 27924024, 17202159
- Nanos2 (nanos C2HC-type zinc finger 2): inferred by curator [TRRUST]; PMID 29087512, 14978160
- Nostrin (nitric oxide synthase trafficker): chromatin immunoprecipitation assay, inferred by curator [GTRD, TRRUST]; PMID 29087512, 27924024, 21183735
- Tnfrsf8 (tumor necrosis factor receptor superfamily, member 8): chromatin immunoprecipitation assay, inferred by curator [GTRD, TRED]; PMID 27924024, 17202159
- Mdc1 (mediator of DNA damage checkpoint 1): inferred by curator [TRRUST]; PMID 20804538, 29087512
- Acvr1 (activin A receptor, type 1): chromatin immunoprecipitation assay, inferred by curator [GTRD, TRRUST]; PMID 29087512, 16474852, 27924024
- Jak3 (Janus kinase 3): inferred by curator [TRRUST]; PMID 14976041, 29087512, 16518416
- Crip2 (cysteine rich protein 2): chromatin immunoprecipitation assay, inferred by curator [GTRD, TRED]; PMID 27924024, 17202159
- Igfbp5 (insulin-like growth factor binding protein 5): chromatin immunoprecipitation assay, inferred by curator [GTRD, TRRUST]; PMID 27924024, 29087512, 12611881
- Tgfb1 (transforming growth factor, beta 1): chromatin immunoprecipitation assay, inferred by curator [GTRD, TRRUST]; PMID 29087512, 16474852, 27924024
- Socs3 (suppressor of cytokine signaling 3): chromatin immunoprecipitation assay, inferred by curator [GTRD, TRED, TRRUST]; PMID 10359822, 19759305, 22179221, 27924024, 17202159, 29087512 and 3 more
- Mmp1a (matrix metallopeptidase 1a (interstitial collagenase)): inferred by curator [TRRUST]; PMID 17460772, 29087512, 16205632
- Pten (phosphatase and tensin homolog): chromatin immunoprecipitation assay, inferred by curator [GTRD, TRRUST]; PMID 22055460, 29087512, 27924024
- Mcl1 (myeloid cell leukemia sequence 1): chromatin immunoprecipitation assay, inferred by curator [GTRD, TRED]; PMID 27924024, 17202159
- Hgf (hepatocyte growth factor): chromatin immunoprecipitation assay, inferred by curator [GTRD, TRRUST]; PMID 16407846, 17967179, 29087512, 27924024
- Nkx2-5 (NK2 homeobox 5): chromatin immunoprecipitation assay, inferred by curator [GTRD, TRRUST]; PMID 20522556, 29087512, 27924024
- Cdkn1b (cyclin dependent kinase inhibitor 1B): chromatin immunoprecipitation assay, inferred by curator [GTRD, TRRUST]; PMID 10918585, 29087512, 27924024
- Bace1 (beta-site APP cleaving enzyme 1): chromatin immunoprecipitation assay, inferred by curator [GTRD, TRRUST]; PMID 18341989, 29087512, 27924024
- Sfrp4 (secreted frizzled-related protein 4): inferred by curator [TRED]; PMID 17202159
- Ccnd3 (cyclin D3): chromatin immunoprecipitation assay, inferred by curator [GTRD, TRRUST]; PMID 8661116, 29087512, 27924024
- Entpd1 (ectonucleoside triphosphate diphosphohydrolase 1): chromatin immunoprecipitation assay, inferred by curator [GTRD, TRRUST]; PMID 29087512, 27924024, 22406269
- Pcsk1 (proprotein convertase subtilisin/kexin type 1): inferred by curator [TRRUST]; PMID 29087512, 18356286
- Tcf4 (transcription factor 4): chromatin immunoprecipitation assay, inferred by curator [GTRD, TRRUST]; PMID 29087512, 23033267, 27924024
- Vegfc (vascular endothelial growth factor C): chromatin immunoprecipitation assay, inferred by curator [GTRD, TRED]; PMID 27924024, 17202159
- Vegfa (vascular endothelial growth factor A): chromatin immunoprecipitation assay, inferred by curator [GTRD, TRED, TRRUST]; PMID 17557905, 27924024, 17202159, 29087512, 18021292
- Dmbt1 (deleted in malignant brain tumors 1): inferred by curator [TRED]; PMID 17202159
- Mmp9 (matrix metallopeptidase 9): chromatin immunoprecipitation assay, inferred by curator [GTRD, TRRUST]; PMID 18985009, 29087512, 27924024, 20067773
- Tnf (tumor necrosis factor): chromatin immunoprecipitation assay, inferred by curator [GTRD, TRED, TRRUST]; PMID 17202159, 11028563, 29087512, 27924024
- Pfkp (phosphofructokinase, platelet): chromatin immunoprecipitation assay, inferred by curator [GTRD, TRED]; PMID 27924024, 17202159
- Hif1a (hypoxia inducible factor 1, alpha subunit): chromatin immunoprecipitation assay, inferred by curator [GTRD, TRRUST]; PMID 17557905, 18644974, 16007214, 27924024, 29087512
- Pik3r1 (phosphoinositide-3-kinase regulatory subunit 1): chromatin immunoprecipitation assay, inferred by curator [GTRD, TRED, TRRUST]; PMID 15793565, 17202159, 29087512, 27924024
- Myd88 (myeloid differentiation primary response gene 88): chromatin immunoprecipitation assay, inferred by curator [GTRD, TRED]; PMID 27924024, 17202159
- Muc1 (mucin 1, transmembrane): inferred by curator [TRRUST]; PMID 29087512, 15485908
- Apcs (amyloid P component, serum): inferred by curator [TRED]; PMID 17202159
- Krtap15-1 (keratin associated protein 15-1): chromatin immunoprecipitation assay, inferred by curator [GTRD, TRED]; PMID 27924024, 17202159
- Twist1 (twist basic helix-loop-helix transcription factor 1): chromatin immunoprecipitation assay, inferred by curator [GTRD, TRRUST]; PMID 23161342, 29087512, 27924024
- Lep (leptin): chromatin immunoprecipitation assay, inferred by curator [GTRD, TRED]; PMID 27924024, 17202159
- Fos (Fos proto-oncogene, AP-1 transcription factor subunit): chromatin immunoprecipitation assay, inferred by curator [GTRD, TRRUST]; PMID 8071311, 29087512, 27924024, 14737107, 16293640
- Gfap (glial fibrillary acidic protein): chromatin immunoprecipitation assay, inferred by curator [GTRD, TRRUST]; PMID 23832770, 17161614, 11740937, 27924024, 29087512
- Ccl20 (C-C motif chemokine ligand 20): chromatin immunoprecipitation assay, inferred by curator [GTRD, TRRUST]; PMID 29087512, 27924024, 22319003
- S1pr1 (sphingosine-1-phosphate receptor 1): chromatin immunoprecipitation assay, inferred by curator [GTRD, TRRUST]; PMID 21102457, 29087512, 27924024
- Mt1 (metallothionein 1): chromatin immunoprecipitation assay, inferred by curator [GTRD, TRED, TRRUST]; PMID 17202159, 29087512, 27924024, 9854025
- Bcl2 (B cell leukemia/lymphoma 2): chromatin immunoprecipitation assay, inferred by curator [GTRD, TRRUST]; PMID 10748100, 22260960, 29087512, 27924024
- Cebpb (CCAAT/enhancer binding protein beta): chromatin immunoprecipitation assay, inferred by curator [GTRD, TRED]; PMID 27924024, 17202159
- Lif (leukemia inhibitory factor): chromatin immunoprecipitation assay, inferred by curator [GTRD, TRRUST]; PMID 19951688, 29087512, 27924024
- Cxcl11 (chemokine (C-X-C motif) ligand 11): inferred by curator [TRRUST]; PMID 17202361, 29087512
- Hamp (hepcidin antimicrobial peptide): chromatin immunoprecipitation assay, inferred by curator [GTRD, TRRUST]; PMID 27924024, 29087512, 25232250
- Trp53 (transformation related protein 53): chromatin immunoprecipitation assay, inferred by curator [GTRD, TRRUST]; PMID 27924024, 29087512, 16107692
- Bcl2l1 (BCL2-like 1): chromatin immunoprecipitation assay, inferred by curator [GTRD, TRRUST]; PMID 27924024, 29087512, 20067773
- Mapk1 (mitogen-activated protein kinase 1): chromatin immunoprecipitation assay, inferred by curator [GTRD, TRED]; PMID 27924024, 17202159
- Epor (erythropoietin receptor): inferred by curator [TRRUST]; PMID 29087512, 15730854
- Rela (Rela proto-oncogene, NFKB subunit): chromatin immunoprecipitation assay, inferred by curator [GTRD, TRRUST]; PMID 29087512, 12057007, 27924024
- Spi1 (Spi-1 proto-oncogene): chromatin immunoprecipitation assay, inferred by curator [GTRD, TRRUST]; PMID 11889125, 29087512, 27924024, 23727242
- Wnt3a (WNT family member 3A): inferred by curator [TRRUST]; PMID 29087512, 18724388
- Stat3 (signal transducer and activator of transcription 3): chromatin immunoprecipitation assay, inferred by curator [GTRD, TRED, TRRUST]; PMID 17202159, 29087512, 27924024, 9497331
- Twist2 (twist basic helix-loop-helix transcription factor 2): inferred by curator [TRRUST]; PMID 23161342, 29087512
- Maf (MAF bZIP transcription factor): chromatin immunoprecipitation assay, inferred by curator [GTRD, TRRUST]; PMID 29087512, 15728480, 27924024
- Sox6 (SRY (sex determining region Y)-box 6): chromatin immunoprecipitation assay, inferred by curator [GTRD, TRRUST]; PMID 21094641, 24066135, 29087512, 27924024
- Col1a1 (collagen, type I, alpha 1): chromatin immunoprecipitation assay, inferred by curator [GTRD, TRRUST]; PMID 27924024, 29087512, 22684844
- Il17f (interleukin 17F): chromatin immunoprecipitation assay, inferred by curator [GTRD, TRRUST]; PMID 16698929, 29087512, 27924024
- Ccnd1 (cyclin D1): chromatin immunoprecipitation assay, inferred by curator [GTRD, TRRUST]; PMID 23329648, 16510571, 27924024, 29087512, 12147685
- Rnls (renalase, FAD-dependent amine oxidase): inferred by curator [TRRUST]; PMID 29087512, 25295465
- Rc3h1 (RING CCCH (C3H) domains 1): chromatin immunoprecipitation assay, inferred by curator [GTRD, TRRUST]; PMID 29087512, 25062971, 27924024
- Egr1 (early growth response 1): chromatin immunoprecipitation assay, inferred by curator [GTRD, TRRUST]; PMID 29087512, 27924024, 25012664
- Akt1 (Akt serine/threonine kinase 1): chromatin immunoprecipitation assay, inferred by curator [GTRD, TRRUST]; PMID 29087512, 16007214, 27924024
- Il12a (interleukin 12a): chromatin immunoprecipitation assay, inferred by curator [GTRD, TRRUST]; PMID 29087512, 19185846, 27924024
- Il21 (interleukin 21): chromatin immunoprecipitation assay, inferred by curator [GTRD, TRRUST]; PMID 27924024, 29087512, 17884812
- Crp (C-reactive protein, pentraxin-related): chromatin immunoprecipitation assay, inferred by curator [GTRD, TRED]; PMID 27924024, 17202159
- Nhlh2 (nescient helix loop helix 2): inferred by curator [TRRUST]; PMID 29087512, 24486192
- Tcf7l2 (transcription factor 7 like 2, T cell specific, HMG box): chromatin immunoprecipitation assay, inferred by curator [GTRD, TRRUST]; PMID 29087512, 23033267, 27924024
- Myc (Myc proto-oncogene, bHLH transcription factor): chromatin immunoprecipitation assay, inferred by curator [GTRD, TRRUST]; PMID 15673569, 27924024, 29087512, 20067773
- Phb1 (prohibitin 1): chromatin immunoprecipitation assay, inferred by curator [GTRD, TRRUST]; PMID 29087512, 27924024, 17324931
- Gfi1 (growth factor independent 1 transcription repressor): inferred by curator [TRRUST]; PMID 29087512, 22406269
- Batf (basic leucine zipper transcription factor, ATF-like): chromatin immunoprecipitation assay, inferred by curator [GTRD, TRRUST]; PMID 21296860, 29087512, 12444555, 27924024
- Il23a (interleukin 23, alpha subunit p19): chromatin immunoprecipitation assay, inferred by curator [GTRD, TRRUST]; PMID 29087512, 19185846, 27924024
- Klf4 (Kruppel-like transcription factor 4 (gut)): chromatin immunoprecipitation assay, inferred by curator [GTRD, TRRUST]; PMID 19951688, 29087512, 27924024
- Nos2 (nitric oxide synthase 2, inducible): chromatin immunoprecipitation assay, inferred by curator [GTRD, TRRUST]; PMID 29087512, 27924024, 14978160
- Il2ra (interleukin 2 receptor, alpha chain): chromatin immunoprecipitation assay, inferred by curator [GTRD, TRED]; PMID 27924024, 17202159
- Cebpd (CCAAT/enhancer binding protein delta): chromatin immunoprecipitation assay, inferred by curator [GTRD, TRED, TRRUST]; PMID 27924024, 17202159, 29087512, 10867011, 16293640
- Srebf1 (sterol regulatory element binding transcription factor 1): chromatin immunoprecipitation assay, inferred by curator [GTRD, TRRUST]; PMID 29087512, 27924024, 15240880
- Pkd1 (polycystin 1, transient receptor potential channel interacting): chromatin immunoprecipitation assay, inferred by curator [GTRD, TRRUST]; PMID 29087512, 18356286, 27924024
- Cav1 (caveolin 1, caveolae protein): chromatin immunoprecipitation assay, inferred by curator [GTRD, TRRUST]; PMID 29087512, 27924024, 21622714
- Il6 (interleukin 6): chromatin immunoprecipitation assay, inferred by curator [GTRD, TRED, TRRUST]; PMID 17202159, 29087512, 11049111, 27924024
